# Human alphaherpesvirus 2 uracil-DNA glycosylase (gene: UL2)

Organism: Homo sapiens
Source: Enrichr library Virus-Host PPI P-HIPSTer 2020
Set type: human proteins that interact, or are predicted to interact, with a virus or viral protein
Resource: http://phipster.org/

Genes (19):
GRB2, NPM1, SUMO1, EZR, CDK2, FNDC7, PSMA3, SUMO2, UNG, CSNK2A1, BAG3, PTS, ITGA4, FN1, YWHAQ, RAD23B, FAM3C, ELAVL1, SRC
